Set: JAK/STAT signaling pathway
Species: Homo sapiens
Database: Harmonizome dataset PANTHER Pathways
Description: The Jak-Stat pathway is a main intracellular cascade initiated primarily in response to cytokine and also other ligand signaling. Four Janus kinases (Jak) and seven signal transducers and activators of transcription (Stat) families of proteins mediate the action of almost 40 cytokine receptors, including the receptor for leptin. Combinations between four Jak(s) and seven Stat(s) shape the outcome of ligand triggered signaling through the various receptors. (Pathway Ontology, PW_0000209)
Link: http://www.pantherdb.org/pathway/pathDetail.do?clsAccession=P00038
Set type: pathway
Association: protein-pathway associations from curated pathways
Measurement: association by literature curation

Genes (14):
- JAK3 (Janus kinase 3)
- STAT6 (signal transducer and activator of transcription 6)
- STAT5A (signal transducer and activator of transcription 5A)
- STAT1 (signal transducer and activator of transcription 1)
- SOCS1 (suppressor of cytokine signaling 1)
- STAT4 (signal transducer and activator of transcription 4)
- PIAS1 (protein inhibitor of activated STAT 1)
- JAK2 (Janus kinase 2)
- PIAS3 (protein inhibitor of activated STAT 3)
- STAT3 (signal transducer and activator of transcription 3)
- PIAS2 (protein inhibitor of activated STAT 2)
- JAK1 (Janus kinase 1)
- STAT5B (signal transducer and activator of transcription 5B)
- PTPRC (protein tyrosine phosphatase receptor type C)
